# POU2F2 (POU class 2 homeobox 2)

Organism: Homo sapiens
Source: ChEA3 tissue library, all tissues
Content: genes co-expressed with the factor in samples of this tissue

Co-expressed genes (300):
CLCA3P, DLGAP4, RP11-49P4.7, RP11-267J23.4, AP000641.1, RPS15AP3, IGHVII-30-43, VIRMA, TIPIN, STK3, CTC-512J12.7, JPH4, RP11-537I16.2, APPBP2, CBLN1, ZNF853, ZNF268, PGAP6, NACAD, GDAP1L1, HERC2P5, TMEM266, TMEM74B, ZGLP1, RP1-200G19.1,
IFT27, HERC2P8, MAP6, CELF5, KLHDC10, ZC3H8, RP11-510I21.1, FAM20B, DGKE, RHBDF2, STMN2, TRAPPC4, EPHA8, RALGPS1, TXNL4A, PCDHA12, FXR2, CTD-3105H18.14, TCP10L, IRX2-DT, ZFP90, DDX19A, SNX29P1, CREBBP, XKR7,
SYT5, DPF2, CTD-3066C23.1, KALRN, BASP1, RP5-878I13.1, LENG1, ISLR2, GUSBP2, KIAA0408, ZNF775, CSK, AOC2, EVL, ZNF428, PEAK1, ZFHX2, CELF6, RP3-412A9.12, ANKRD12, GNAZ, CDKN2D, WDR54, PTCHD3P2, SUZ12P1,
RPL36AP39, RPL15P1, PTOV1, EEF1A1P41, RP3-403A15.1, KANSL3, RP11-107F6.4, CD37, FKBP1B, UPF3AP3, RACK1, GAL3ST4, BMS1P13, GPC2, NRDE2, AMN1, RP11-83J16.3, ZFHX4, MAP1B, RPL23AP89, RP11-231C14.4, ZSCAN18, IRX5, RP4-778K6.1, ARHGAP33,
ADGRA1, SIGLEC10, TOR2A, AC009014.3, CARMIL2, ULK2, ZNF230, WFDC3, RP3-391O22.1, TTC34, PPP3CC, KIF5C, CD79A, BLK, RP11-8P13.1, CD19, LY6H, RPL17P25, RPL38P1, MAGEF1, PAX5, ATP5F1EP2, ARPC3, FIMP1, KIF21B,
ATF4P4, KIF3A, ANO8, GUSBP3, RPL23AP8, SIK3, EPHB1, RFTN1, DLG3, GNPTAB, CNGB1, DTX1, KAT2A, RP11-255I10.1, CCDC88B, CD180, MYT1, MOB3A, ABCA7, DACH2, RPS20P2, EFNA3, AP005901.1, FCRLA, ALOX5,
XKR4, CD22, CYB561A3, ZNF236, NPM1P40, CLEC17A, NLRP1, CNIH2, ZNF263, MAP4K1, PGM5P2, TFEB, TPSG1, UBALD2, LAPTM5, GMIP, HCFC1R1, TLR9, TMEM270, AL596220.1, AC073657.1, EPS15L1, AC008565.1, ARRB2, HVCN1,
SPIB, NTAN1, UPF3A, WAS, SORBS2, NEGR1, COX5AP2, ZKSCAN3, RBFOX2, GNG8, DRC5, APBB3, UNCX, CDK10, FMNL1, DEF8, ELAVL3, KCNB2, RP11-3D23.1, GAP43, CORO1A, MEF2B, RP11-325O24.5, LENG9, NCAM1,
LHX5, IKZF3, ATOSB, PCDH20, UBE2Q2P1, GRAMD1A, PIK3CD, SCLT1, AP1M1, PTPN6, ANKRD13D, TLR10, ANKRD13B, DISP2, CCDC69, NPIPA3, C3orf62, ADARB2, PLEKHO1, DOK3, RP11-526D8.11, SIPA1, NPEPL1, TUBA1A, MYO1G,
SERPINA9, ARHGAP30, FOXP1, ZCCHC12, AC156455.2, IL21R, AP000797.1, MAPT, BICDL1, MNT, PTDSS2, FNBP1, RASGRP4, CXorf38, RPL23AP71, TNFRSF1B, NCF1, TNFRSF13C, SBK1, RP11-466F5.3, RPL36AP33, RP5-1099D15.1, MS4A1, CARMIL3, NMD3,
NICOL1, RP5-890O15.3, RELB, LILRB1, SCN3B, CTD-2555K7.1, GPSM3, HCLS1, SLC12A9, RABEP2, GPSM1, DOC2B, AKNA, DENND1C, GRM3, HMGB1P9, ARHGAP45, CASP16P, NCF1C, GTF2IP7, PRMT7, CCDC184, FGD2, RP11-536C10.1, PCGF2,
DIO3, BRSK2, ELAVL4, COX16, KRTAP5-7, AC007365.4, DTX3, MX2, STAG2, RP11-328L11.1, FCRLB, FCRL2, UCP1, CARD11, RP11-256G5.1, NAPSB, PTPN5, MGC2752, SLAMF6, ALDH16A1, NCF1B, KCNH8, CYBC1, RP1-22N22.1, MINAR2
